# TG(20:1(11Z)/20:4(5Z,8Z,11Z,14Z)/18:4(6Z,9Z,12Z,15Z))

Organism: Homo sapiens
Source: Harmonizome dataset HMDB Metabolites of Enzymes
Set type: metabolite
Association: protein-metabolite associations by manual literature curation
Measurement: association by literature curation

Genes (34):
- PLB1 (phospholipase B1)
- LIPC (lipase C, hepatic type)
- MOGAT3 (monoacylglycerol O-acyltransferase 3)
- APOB (apolipoprotein B)
- PNLIP (pancreatic lipase)
- APOA5 (apolipoprotein A5)
- CEL (carboxyl ester lipase)
- LIPE (lipase E, hormone sensitive type)
- LIPG (lipase G, endothelial type)
- MOGAT1 (monoacylglycerol O-acyltransferase 1)
- PNPLA4 (patatin like domain 4, phospholipase and triacylglycerol lipase)
- PNLIPRP2 (pancreatic lipase related protein 2 (gene/pseudogene))
- CPT1B (carnitine palmitoyltransferase 1B)
- CPT2 (carnitine palmitoyltransferase 2)
- APOA4 (apolipoprotein A4)
- P4HB (prolyl 4-hydroxylase subunit beta)
- SLC27A1 (solute carrier family 27 member 1)
- APOE (apolipoprotein E)
- LIPF (lipase F, gastric type)
- CPT1A (carnitine palmitoyltransferase 1A)
- MOGAT2 (monoacylglycerol O-acyltransferase 2)
- PNLIPRP1 (pancreatic lipase related protein 1)
- CD36 (CD36 molecule (CD36 blood group))
- APOA1 (apolipoprotein A1)
- MTTP (microsomal triglyceride transfer protein)
- CETP (cholesteryl ester transfer protein)
- APOC3 (apolipoprotein C3)
- DGAT2 (diacylglycerol O-acyltransferase 2)
- DGAT1 (diacylglycerol O-acyltransferase 1)
- LIPA (lipase A, lysosomal acid type)
- CES1 (carboxylesterase 1)
- PNPLA3 (patatin like domain 3, 1-acylglycerol-3-phosphate O-acyltransferase)
- LPL (lipoprotein lipase)
- MGLL (monoglyceride lipase)

Link: http://www.hmdb.ca/metabolites/HMDB50674
